Organism: Homo sapiens
Source: MSigDB 2026.2.Hs, Human Phenotype Ontology

Members (6):
- PKLR (pyruvate kinase L/R)
- MADD (MAP kinase activating death domain)
- PGK1 (phosphoglycerate kinase 1)
- RBSN (rabenosyn, RAB effector)
- KLF1 (KLF transcription factor 1)
- OAS2 (2'-5'-oligoadenylate synthetase 2)

Gene set: HP_DECREASED_HEMOGLOBIN_CONCENTRATION
Decreased hemoglobin concentration. An abnormal reduction below normal hemoglobin concentration in the circulation. []
Exact source: HP:0020062
